vab-7 (Homeobox protein vab-7) (part 1 of 4)
Caenorhabditis elegans, TF2DNA, genes with a predicted binding site upstream

Predicted targets (9670):
F55G11.8, F26D2.15, CC8.3, praf-3, acdh-4, hot-8, tebp-1, hex-1, hlh-4, clec-17, parg-2, C53D6.10, srz-83, nstp-6, C44C11.6, hpo-26, F15B9.10, irld-45, mrps-18B, col-60, hacl-1, spig-3, ser-3, nob-1, F23F1.6,
tgs-1, math-20, T09F5.10, K07F5.14, daf-19, arx-5, C07C7.1, cfim-1, Y56A3A.33, snf-6, Y43F8B.14, clec-213, F15H10.9, nst-1, fubl-2, rig-5, srw-48, F19G12.10, vit-2, R04B3.2, ceh-40, C54G4.3, Y37D8A.6, Y48G8AL.16, bop-1,
C53D6.8, set-17, lon-3, trd-1, F15H10.10, lin-36, C03A3.2, F28H1.5, B0554.1, trak-1, srw-29, F29A7.8, sli-1, K09H11.6, T05H10.8, mnp-1, etfb-1, srx-53, mdt-21, rpm-1, bath-15, mrps-22, C15H7.4, inx-15, ZC262.5,
daf-10, pqbp-1.1, F32E10.5, srsx-17, snr-7, moc-2, cest-31, klp-3, nhr-140, F37A4.2, ttx-7, Y43F8C.16, let-355, nhr-76, emb-30, W01C9.2, F23F1.10, F57A8.6, sri-65, M142.5, nhr-229, sftb-6, Y46H3D.8, C46F11.4, srd-8,
lim-9, K07E8.7, srt-34, src-2, T16G1.6, clec-1, ttr-22, hhat-1, ZK1248.5, srh-159, C52A11.5, Y54G2A.32, F23F12.12, F54D11.3, Y40C7B.1, rbm-34, dsc-1, pix-1, unc-119, xtr-1, C30B5.2, npp-19, Y47G6A.26, F28B1.9, F47D12.9,
ZC116.1, math-15, F22H10.5, gid-1, srw-127, srbc-39, set-15, mnat-1, F28H6.7, F53H4.2, daf-4, W03B1.3, fubl-1, frpr-18, cct-6, cfp-1, B0393.5, F54D5.7, ile-1, let-858, C07A9.10, C50F4.1, tin-9.1, str-138, T08G5.2,
M03F4.6, rplp-2.1, F10D2.10, math-2, F25E5.9, glh-2, srbc-12, B0024.11, kca-1, dhs-6, Y41C4A.22, ZK909.7, pqbp-1.2, F44A6.4, cts-1, acr-3, ndus-8, egl-13, spp-10, tim-1, srab-4, gst-1, cebp-2, B0379.1, C01G12.7,
Y52B11A.20, eelo-1, ZC487.3, F40A3.6, oac-24, cyp-34A5, gur-3, D1081.12, C24B9.3, tre-4, T19A6.4, str-187, melo-3, scav-4, Y75B12B.3, Y53G8AM.7, F23H11.4, F23A7.4, B0464.6, T06H11.2, tpxl-1, Y38C9B.3, C04E6.7, F23F1.5, capg-2,
Y47D7A.6, brd-1, srd-35, R05A10.8, srh-139, ntl-4, C11G10.2, pitr-4, E04A4.3, tmbi-4, dmsr-15, F58H1.8, F58G1.8, flp-24, nas-37, pugs-10, mdt-29, tipn-1, pzf-1, fbxa-28, dbd-10, K12G11.6, K12B6.4, scl-21, Y39E4B.11,
sym-1, tbx-31, trpl-2, ptr-6, twk-1, T04C12.7, slc-9B.2, F07A11.5, F46G11.2, kcnl-2, srh-60, B0563.6, gpa-4, mltn-3, Y105C5A.26, xpo-7, F29B9.8, nte-2, csn-5, far-2, F59B2.14, srx-128, Y67D2.2, Y45G12C.10, dnsn-1,
T04A11.5, T02C1.1, ceh-45, plpp-1.3, srh-217, Y54F10AR.1, rpl-23A.1, fkb-1, Y41C4A.21, srv-31, K09E9.7, BAH-4, Y53C12A.7, W03F8.4, che-3, C11E4.7, rict-1, C06E7.88, irld-31, F53C3.7, C16C8.12, papl-1, F37A4.1, elo-5, lipl-7,
hnd-1, bath-2, str-38, txt-3, F31F4.17, Y116A8C.463, mina-1, C17F3.1, chil-7, D2005.1, C47C12.2, luc-7L3, C46C2.3, C15C8.5, F36H12.14, F48F7.5, rpb-3, srh-68, Y49E10.30, sta-1, C33D3.3, mrp-4, tmed-13, nstp-10, F26G1.2,
srx-35, Y59A8B.26, lnp-1, T22C8.6, ipla-6, fbxa-38, molo-1, grd-11, Y110A2AL.3, tdpo-1, mlck-1, prel-1, B0244.15, egrh-3, C25A6.1, rgs-2, R12H7.4, W09C5.1, col-106, sri-9, K03H9.3, R11D1.1, dhps-1, scvp-1, srw-47,
R102.3, K12B6.9, F56H9.6, W04B5.6, glrx-22, irld-35, ZK1055.2, ZK381.58, hel-1, K08D10.13, smu-2, spig-14, flp-33, B0261.6, B0207.7, rsa-2, oac-19, Y5F2A.4, sre-39, wht-2, cdt-1, C30H6.8, nstp-8, mlt-10, spig-4,
C04G6.6, hum-8, Y57A10C.9, strt-10, spat-1, F41C3.2, lin-5, hlh-28, T11F9.21, R13D11.10, vps-4, srd-12, uso-1, C07D8.5, nhx-8, vab-23, Y69E1A.8, T07F12.4, F09C6.13, asp-16, spl-2, dmsr-8, tag-131, T16G1.18, R08B4.3,
nhr-37, srh-288, T02E1.8, rps-21, fic-1, K06C4.7, Y52B11A.3, lpr-6, mab-3, C09D4.1, fbxc-28, T03F1.12, ZK354.7, exos-7, F43B10.1, arp-11, H14N18.4, clec-86, T06C12.9, F47B8.13, F13H6.4, ZC477.10, ndub-7, C54C6.4, T27C5.10,
ZK546.5, col-117, F59B1.6, M199.8, H25K10.2, asm-2, spc-2, sra-7, clec-50, frpr-7, C13A2.12, zfp-2, gst-30, gphr-1, BE10.1, oac-26, clec-37, C24D10.9, nuo-5, mrg-1, C18D4.8, glr-3, F35C11.5, C50E3.5, clec-246,
C49C3.8, dsl-5, tlf-1, rnh-2, tmem-24, Y12A6A.1, evl-14, sri-50, nyn-1, eakr-1, btb-4, F23B2.7, Y105C5A.12, nlp-55, F41H10.3, C29F5.5, enee-1, C18B12.4, T06D8.2, sig-7, ceh-23, lido-14, fem-3, F17B5.4, ZK742.3,
fbxa-163, cyp-35A5, inx-2, gtnt-26, srh-223, aspm-1, ZK218.4, mage-1, W10G11.2, sri-37, F56A4.6, add-1, srbc-71, Y105E8A.27, pgp-8, lbp-3, C08E3.1, tsp-19, sru-18, E01B7.2, Y73B6BL.20, D1025.10, R160.3, npr-20, gpa-7,
fask-1, pqn-74, fdgt-2, Y54G2A.49, sru-33, srh-286, F58G1.3, pgp-2, F16H6.10, T19C4.1, sri-16, pals-17, K08D8.11, R07G3.8, ZC196.4, ZK697.8, gtnt-20, K08F9.4, F35E8.7, Y106G6A.4, fbxb-44, nspa-8, hsr-9, W06D11.5, clc-12,
cdc-48.2, natb-1, vars-1, gei-3, ZK1053.4, str-48, strl-1, metl-13, Y58A7A.2, nhr-166, ZC434.8, srh-147, Y17G9A.4, gcy-5, B0284.3, str-122, cids-1, erp-44.2, inpp-5K, C48B4.7, ttll-4, acs-25, T02E1.7, C33F10.1, K09E9.4,
mbr-1, duo-1, dhhc-2, prx-2, K07D4.2, T20F7.3, degl-2, hpa-1, K09E2.2, W05E10.2, txt-7, K05C4.2, K07H8.9, F35G2.3, C45B11.6, F43G9.8, gly-1, zhit-2, ZK218.1, hrpl-1, pph-1, K06A4.7, gei-18, Y55D5A.3, srt-5,
F47G4.4, B0205.12, T12D8.5, srw-136, T05G5.4, snr-1, T04B2.8, cdh-5, F59E12.1, plp-1, ZK484.7, set-8, cutl-17, sur-7, gsp-3, Y45G12B.2, T28A11.13, aat-8, cmd-1, F59E11.6, Y106G6D.1, C50F4.6, Y20F4.8, ehn-3, col-132,
Y40A1A.1, col-137, rrsr-1, C08F8.15, B0454.8, T07F8.1, Y54F10BM.20, ZK1321.4, ZK673.5, gpa-3, spgt-1, srw-42, W02B8.1, cdf-2, T26C5.3, F49B2.6, F26A1.6, map-2, gyg-1, ZK512.8, F56A4.12, F35D11.1, cyp-33E2, F54D5.15, C08F1.8,
clec-22, Y53F4B.17, C28C12.11, msd-1, skpt-1, ras-2, rpn-6.2, Y73B6BL.44, D1081.5, F36D1.8, sru-30, mrpl-2, sphk-1, nhr-259, inx-16, srx-2, dnj-27, F46B3.1, sri-66, T08B1.4, F56B3.3, ncs-6, F25E5.16, C01A2.1, F25B4.8,
C15H11.1, oac-30, gegf-1, srh-34, F40B5.2, F56A6.5, degt-1, C17F4.8, apd-3, str-230, dnc-1, F30H5.3, sars-1, H04M03.12, dph-2, coa-3, sec-5, srd-55, msp-77, C50C3.5, str-74, bicd-1, fbxc-22, nduv-2, ugt-41,
R05D7.7, edc-3, T16G1.2, F35D11.3, ima-1, srh-203, srt-38, dkc-1, T14B4.5, C17B7.8, ztf-15, sro-1, srg-65, srz-13, fbxa-52, F43C11.4, fbxc-26, etc-1, R09F10.3, C17D12.5, ptr-14, R07H5.9, arl-8, rhgf-3, K04A8.10,
fat-2, hip-1, srh-257, spig-11, K08H2.7, aat-2, C14H10.3, F54G2.2, nssp-85, D1054.10, T19C3.4, B0025.4, trhr-1, aptf-4, otpl-4, sumv-2, ZK418.7, unc-6, him-3, sri-36, ugt-21, R07E4.1, ipla-5, sec-24.1, F26G1.1,
glb-27, F42H11.1, sru-26, F59A3.8, T28A11.5, srt-44, C33E10.5, Y37H2A.18, pgl-1, ZK1240.2, F53F4.4, Y76B12C.3, ric-19, C18D1.2, Y58A7A.5, ZK675.4, F35H8.4, srab-2, Y4C6B.7, oig-2, srz-63, mgl-1, K06H7.2, ncx-6, fitm-2,
C02E7.6, dpl-1, K08D10.10, dsb-3, C43D7.7, irld-19, ubc-16, F39G3.3, lys-10, sto-1, rpl-26, acbp-7, F59D12.5, hrg-4, attf-6, Y47H9C.15, M163.5, col-120, egg-1, hsp-12.3, str-94, W07A12.8, gcp-2.3, pho-9, sec-61.A,
srw-35, cap-1, clec-215, dpr-1, Y51H4A.23, gldi-8, 21ur-4153, cyp-37B1, nabp-1, F52H2.3, B0228.1, srt-53, cbp-1, nstp-1, mma-1, T22D1.3, Y57A10A.5, egl-17, ent-1, wdr-83, ZK228.13, gtnt-9, ZK697.3, ugt-8, lpr-4,
nep-19, tric-1B.2, srh-17, gst-2, nspe-4, npr-10, krr-1, miga-1, F43D2.3, del-2, hmg-6, Y38F2AL.12, R02D5.6, klp-4, grsp-3, trap-2, T28C6.10, rpt-3, Y20F4.4, C27A12.4, Y48G8AR.2, srj-32, srw-117, Y73C8C.8, str-57,
T14G8.3, bre-1, Y81B9A.2, F18E9.1, C43C3.4, ZC412.3, B0546.5, ins-7, spd-5, gcst-1, F54C8.7, spr-1, lin-35, dbd-14, mpst-3, ucr-2.3, fbxb-91, srgp-1, gcy-4, ZK795.3, gldi-1, clec-187, exc-7, npp-20, pcp-3,
com-1, glb-12, K07H8.8, T06D8.9, ins-9, Y73C8B.1, gst-22, rgs-6, srbc-50, ate-1, coq-5, otub-3, srh-69, lec-11, rnt-1, cutc-1, dab-1, rabi-1, srz-91, clec-233, T26E4.3, gale-1, C49A9.4, srab-17, npp-18,
str-66, T26H5.4, C04E7.5, amph-1, fipr-2, Y46G5A.18, suf-1, T27E7.4, F54D5.4, tag-151, Y55F3BR.7, vab-3, C04E6.8, F56H6.2, rabs-5, T20F5.8, F46F11.1, mrpl-19, F48C1.9, rsp-1, C02F5.3, str-196, spi-4, T05A8.2, ulp-5,
sra-2, ZK1010.6, madf-5, F02H6.71, ctl-2, cdk-12, swsn-9, try-12, tgt-1, eif-3.I, T28A8.5, clec-63, dpf-6, gtnt-5, W04G5.16, nhr-199, clec-140, mocs-1, Y50D4C.5, E01G6.1, far-7, catp-7, C40A11.8, F35E8.1, rrf-1,
dmsr-9, lmd-5, gst-28, srh-77, hint-3, C03B1.13, irld-2, nep-15, srx-104, cytb-5.1, nssp-21, ttr-14, nhr-32, F36A2.12, Y39C12A.9, hrg-13, klp-10, tag-275, W03F9.1, F15H10.7, str-145, C17G1.2, cpsf-3, Y70C5A.4, R144.10,
F10E9.7, kola-2, flp-2, npr-37, R53.8, frpr-4, bus-5, F49E12.10, C16C2.4, cyd-1, Y39F10A.2, F55D10.4, Y75B12B.13, ikke-1, C52D10.1, M106.2, heh-1, C01G12.13, ZC13.1, ttc-39B, Y113G7C.1, bus-10, srh-210, ech-9, Y62F5A.9,
C11D2.3, K07F5.6, ddr-2, T26E4.10, sgk-1, C28H8.7, mig-2, irld-6, sru-21, C17E4.11, ent-6, Y110A2AL.9, nhr-211, gyf-1, frpr-21, Y43F8B.3, dct-14, R07B7.2, nsy-7, W05E10.5, let-607, lars-1, gtbp-1, lin-32, srlf-35,
srv-5, idi-1, wrt-7, csa-1, T02B11.9, C08E3.14, sup-17, cyp-34A8, gpx-4, sec-8, str-144, C26F1.3, hzl-1, Y69F12A.1, Y32B12C.3, ceh-63, F59D12.2, gipc-2, fbxa-96, fbxb-48, eipr-1, atp-1, F56D5.2, ZC395.4, F47B3.6,
pigm-1, F46B6.6, Y57G11C.5, zgpa-1, sea-1, fipr-23, C23H5.15, cyp-13B2, clc-11, K07C11.10, C01C4.2, glb-21, ubc-7, F10D2.8, cdc-14, Y40C5A.4, nlp-19, B0205.14, clec-133, col-174, agt-1, tag-243, F55A11.1, tbx-42, ugt-60,
hum-10, spig-6, F26E4.3, srw-21, cest-9.2, eea-1, aex-6, Y71G12B.18, pugs-1, Y69A2AR.1, pud-4, F17B5.1, del-9, trpp-1, nlp-11, D2092.4, txt-2, F46C3.2, ZK783.6, tin-44, tct-1, F14B8.4, K06A5.2, col-99, arrd-7,
grl-22, grh-1, Y54G2A.38, rgl-1, C34F11.5, T10H9.8, Y46H3A.4, srh-252, ketn-1, M04D8.4, mob-2, T28F4.4, srlf-12, gcsh-2, ctnb-1, zfp-3, prg-2, Y57G11C.20, npp-24, spp-12, ZK1290.10, C30E1.3, M162.5, C50F7.9, F56C4.4,
Y37F4.2, daf-22, math-24, bath-33, H10D18.1, clec-247, F13H8.6, K09F6.7, tomm-7, srt-40, F17E9.15, tgn-38, F26F4.6, Y37E11AM.2, F42F12.11, nssp-47, nrx-1, pign-1, acr-16, nas-31, set-1, cal-3, cutl-20, ZK792.7, del-5,
mig-14, F16B4.3, K02F6.7, mct-1, rpl-11.1, srw-71, B0261.9, sel-13, clec-159, F20G2.2, str-43, C13A2.11, K04C2.2, C08F11.13, spp-7, C29E4.12, T16H12.9, col-124, F36D1.14, ZK1248.17, C24A11.5, C45G9.2, F52A8.1, gpr-158, glt-5,
W02D7.6, T25B9.3, let-653, ZK6.6, T14B4.3, F57B1.9, F36H12.16, dot-1.3, sssh-1, rap-2, nlp-91, efr-3, klp-7, C13A10.1, prp-9, C35E7.5, F33E2.10, egl-43, cest-2.2, C34E10.9, lpd-3, Y66A7A.7, sma-6, dyf-11, D1065.3,
iffb-1, clec-228, mcu-1, skr-19, K10C9.4, srh-36, nfx-1, sike-1, R07E5.17, Y49E10.16, mys-4, C46C11.4, kcc-2, C02F5.13, tra-1, R07B1.6, nlp-56, T12A2.5, pals-40, C04H5.1, C34F11.2, Y39A1A.10, C18H2.3, F49C12.15, aat-3,
C27B7.9, atp-3, T17H7.7, lsy-27, mut-7, set-28, frpr-2, Y19D10A.6, nssp-49, srx-10, hot-4, ZC412.9, F54F7.2, sri-27, C43E11.9, hdl-1, C56E6.2, rml-5, set-24, C54D1.7, F44A2.7, cyp-33C9, ech-4, dnc-6, fhip-1,
srg-46, C42C1.8, cht-3, fbxb-107, AC3.12, T08H10.3, hrpc-1, jun-1, dbd-12, Y119C1A.1, fzy-1, spv-1, wht-3, F47G3.4, igdb-3, chil-12, clec-24, srg-59, pcs-1, Y41C4A.12, ugt-46, C26H9A.3, C44C10.6, T25B9.8, tofu-5,
ins-3, ins-16, F54F7.9, srr-1, cmtr-2, F31D5.7, Y47D3A.5, C05C10.7, baf-1, kcmf-1, Y73F8A.20, srg-36, T06F4.3, syf-3, W09C3.8, mps-3, eef-2, W05F2.4, F20C5.7, syx-4, C08F1.11, faah-2, C09F9.1, bbs-2, K03A11.5,
Y82E9BL.1, ufm-1, Y64H9A.2, pqm-1, Y62E10A.13, tald-1, C50B6.1, npr-14, C10A4.7, E04F6.8, DC2.5, ZK686.2, ztf-17, ZK697.14, C03B8.3, coq-2, ser-7, F02E11.4, pad-2, ZK1058.3, poml-2, C47E12.12, M163.6, F33G12.3, ugt-17,
C02B8.1, bmy-1, riok-2, Y53C12A.11, K09C6.8, col-7, sqt-3, F20D6.12, dpy-28, C11D2.7, spin-1, K09D9.1, Y48A6C.4, srt-15, gtnt-58, vep-2, F27C1.2, ced-12, xbx-5, srz-94, F22B7.1, unk-1, srh-268, ida-1, Y75D11A.3,
tag-18, M01E10.3, lron-13, D2023.4, C24H10.4, F39B2.3, clec-51, Y57E12B.1, F28H6.6, F53C11.5, F18E9.8, rbm-7, bgal-2, F22E5.7, 21ur-10290, sru-42, srg-27, F42A9.3, sir-2.4, rbg-3, F16A11.1, srz-62, thoc-5, Y71G12B.22, pdpr-1,
Y40B10B.1, grld-1, magu-2, F26F2.5, T04G9.6, F15B9.11, F46E10.18, mct-3, F46A8.5, F58A6.1, mlc-7, fbxa-6, ZC513.1, fbxb-40, nhr-23, srt-4, F35E12.9, F25B4.4, R07E3.1, T07F10.5, nlp-62, vamp-7, chil-9, C10E2.2, F42G2.2,
sru-27, oac-16, Y17G7B.12, M03F4.4, madf-2, parg-1, F52G3.1, fbxa-139, F55G1.6, sel-9, Y37F4.6, clec-40, W08E12.6, W09C2.9, cest-19, ugt-5, fis-2, mab-5, ckr-2, F17H10.1, usip-1, stdh-1, rpa-4, pals-7, vha-16,
K04G2.10, T08G5.7, C34F6.12, glam-2, C29F9.8, mrpl-53, vglu-3, C49A9.10, acp-4, F44E5.3, col-170, R06C7.6, hcp-3, bgnt-1.5, nhr-144, fipr-18, T25B6.6, col-76, asp-8, srr-7, M04D8.7, F14F7.5, ndx-2, cpd-1, C17B7.12,
mtm-5, W04A8.6, F54C1.6, cylc-2, aexr-2, H08J19.1, Y37E3.19, C08H9.16, T02G5.14, T10B5.8, T22D1.18, F55G11.2, sri-48, marg-1, arrd-17, ndab-2, ugt-37, fkh-2, ran-5, Y45G12C.3, syd-9, srbc-24, srx-74, lgg-2, cutl-23,
Y51H7C.15, ttn-1, irld-57, F47G3.1, nssp-71, R10D12.10, rpl-36A, spcs-2, Y79H2A.3, Y57A10B.2, oac-8, T25G12.6, F54H12.4, H27M09.5, R11A8.1, ndub-6, nduf-7, mpdu-1, col-119, T20B12.3, F17E9.16, Y40C7B.3, bgnt-1.8, swt-5, bath-38,
F16G10.9, F40G9.8, T22B11.3, tbx-11, Y77E11A.12, galt-1, Y105E8A.29, zeel-1, C34D4.3, Y60A3A.19, nep-24, T07C12.10, C06E1.11, sups-1, tsfm-1, Y38H6C.15, acr-18, T01C1.4, ubc-21, ZK512.2, try-5, C32D5.8, maoc-1, jip-1, sysm-1,
srh-122, C08B6.10, nssp-6, R11F4.2, T23B12.6, F11A5.13, dnj-3, col-88, Y38F2AR.10, Y37E11B.1, letm-1, D1025.11, Y60A3A.24, rae-1, C07A4.3, K06H6.5, F53A9.9, Y73C8C.10, W03F11.5, K09H11.15, T20H9.6, ipla-1, acox-1.4, srw-79, egg-5,
F09C6.12, grl-14, ZK945.4, srw-40, taf-11.1, C18A11.6, T25B9.12, zig-11, M117.4, srz-105, B0244.6, srbc-49, dhhc-8, F02C12.2, egl-4, F26F2.4, trpl-3, K07A1.3, C50F4.9, C35C5.8, Y61A9LA.4, vha-5, Y57G11C.23, nsph-4.1, K10G4.10,
C14B9.3, tam-1, nhl-2, srg-38, mat-3, C47E12.13, K08C9.1, R07B1.11, phb-1, B0035.13, mbk-1, R148.3, flp-1, srw-61, pei-1, Y26G10.4, F13H8.11, bra-2, C30G12.1, pch-2, nas-33, tag-196, Y75B12B.11, F36H5.12, hda-2,
ugt-64, slcf-2, F10C2.5, ZK524.4, str-79, fbxb-51, Y67D8B.1, emc-6, gtf-2H3, gst-11, nuo-6, sdz-34, set-12, F40H6.5, F07D3.3, C16C10.13, K04F1.1, col-73, fhod-1, ssup-72, T04A6.2, samp-1, C30E1.4, lipl-4, C10A4.10,
F40E3.7, F13A7.14, fbxb-116, sax-1, R03H10.4, Y51H7C.3, srx-108, aat-6, K04H8.3, mkk-4, fbxb-47, nhr-101, T19C4.5, mspn-1, M04C9.3, Y102A11A.2, fut-1, taf-1, lgc-34, srt-17, fbxb-38, Y27F2A.9, fbxa-62, ZK673.2, srd-34,
nhr-242, dpy-10, T05F1.13, K08F4.3, klu-2, Y113G7B.11, oac-10, snx-17, sru-47, T07G12.8, str-123, gcy-31, ptr-17, iglr-3, nhj-1, srh-76, C50D2.2, nas-24, gtnt-27, W02D9.6, F42A9.6, gas-1, ZK180.5, ttr-20, F13A7.1,
C04E7.1, C10A4.13, W04E12.9, F45D11.15, pigw-1, lrr-1, F32D8.4, sdz-14, W06D11.1, T22B7.8, lip-1, set-27, K05C4.8, ttc-36, F41B5.12, ZC581.9, Y39A3A.2, K10D6.4, twk-47, ctsa-4.2, cho-1, T21E8.5, srdf-2.1, dpf-3, W02D7.4,
K08D12.3, T24C12.4, srz-44, fbxa-172, got-1.2, F40E3.3, Y37D8A.3, unc-18, F40F11.3, CD4.1, T24E12.12, wdr-46, C29E4.14, mbtr-1, C27D8.2, dpy-21, far-6, B0393.9, F36H1.3, K09D9.12, psme-3, C25E10.11, T27E7.3, tsp-21, K12H4.5,
F48F5.6, znf-236, W09B7.3, ufd-3, Y57G7A.1, arrd-5, F53F4.7, apc-10, srv-6, srh-38, F46B3.7, R05A10.1, chil-23, Y116A8A.150, str-39, ZK1053.7, C23G10.7, Y51H4A.937, C18A11.3, F22E5.1, cey-3, gcy-6, acs-23, sulp-4, ZK177.3,
sqst-1, F21A9.2, ZK112.3, xpb-1, dbn-1, F21G4.3, clec-113, C16C8.14, eat-20, R11D1.13, srh-251, natc-3, C50H2.4, ZK1320.11, nhr-180, srx-76, F55F8.7, srbc-61, rac-2, sart-3, gpx-7, mod-5, Y38C1AA.1, sam-4, col-84,
T11F8.5, ttr-52, memi-1, F08F8.10, ppat-1, R107.9, T22F3.2, C16C10.4, F22B3.5, pde-6, F10E9.3, F07G6.2, fbxb-15, acy-4, ttr-40, srw-75, K04G2.4, T04B2.7, gogo-1, Y24D9B.1, lat-1, T02D1.4, srab-20, nol-56, B0334.13,
Y54G11A.14, plc-3, fbxb-64, pals-37, nhx-2, gtf-2H1, sams-4, tftc-1, T15B7.10, dpt-1, gtnt-11, srg-53, gly-5, tag-123, alh-9, asb-1, nhr-120, srh-11, sup-9, T26G10.3, Y39A1A.20, fbxa-74, srd-32, affl-2, nhr-118,
C28F5.4, phat-1, C15C8.4, F13D12.5, T28F2.1, unc-79, cyp-25A3, Y116A8C.38, enu-3.1, xbx-4, spe-36, srh-102, Y53G8AR.5, obr-2, try-3, T24E12.13, ttr-25, tap-1, C27H5.6, osm-8, srh-99, F07C3.16, abi-1, usp-33, fbxa-44,
K07B1.7, F40H3.1, arl-6, fbxb-31, sfrp-1, unc-85, ZK809.9, btf-1, Y97E10AL.1, neg-1, Y105C5B.1413, htp-2, btb-16, col-61, tbc-9, Y45F3A.8, mnk-1, F29B9.5, folt-3, ubxn-2, msd-3, clec-76, npr-2, nspd-4, srx-64,
srsx-31, eva-1, flr-1, F10E7.6, ddl-1, acr-24, str-243, K07G5.5, ugt-56, szy-20, F29C6.1, lpd-2, C56E6.7, tomm-40, srx-95, shw-3, Y41D4B.15, sri-7, arl-5, clec-193, nssp-53, K01D12.1, T16G12.7, M195.2, Y62H9A.10,
F49H6.8, col-41, nspg-7.2, Y17G7B.18, cash-1, srb-9, F57B1.1, chil-4, twk-30, rbm-28, F26B1.5, K01C8.2, plpp-1.2, disl-2, cpar-1, sas-5, mff-1, Y105C5A.1, sre-19, T28A8.2, F46F11.8, nlp-64, pdf-1, srh-298, hlh-33,
lido-11, srw-133, nccd-1, nhr-250, Y73B3A.7, srx-66, cpg-9, trul-1, Y51F10.4, far-8, C10C5.4, F58D2.5, spe-18, C33H5.16, str-183, twk-2, vha-11, fbxb-45, Y57G11C.46, F52E10.2, cnnm-4, F49D11.10, pho-13, K03A11.6, pgp-1,
T12A7.7, btb-14, fbxa-135, srx-92, T21E3.2, C55A6.3, vps-36, W02B3.7, C07H6.9, C31C9.6, slc-9B.1, ZC449.1, skr-17, F43G9.21, Y50D4A.5, gadr-5, H34I24.2, F25H2.12, spe-46, wdr-37, F41G3.20, Y23H5B.8, F56D5.6, Y45F3A.1, lron-3,
srbc-37, Y48G8AL.12, rpn-6.1, fbxb-108, F16G10.13, F08F3.1, lgc-57, C55A1.7, abts-1, vab-10, lat-2, C14C6.7, hsp-12.1, R07B7.6, clec-176, F53F1.3, F28C1.3, T07F12.1, Y37F4.8, srt-20, elks-1, str-162, tre-3, ZK218.3, zig-10,
M03B6.3, nhr-143, K02E11.6, ergo-1, F46C5.2, Y22D7AL.15, lin-53, fbxa-134, fmo-5, T28H11.8, grl-1, T19D12.3, math-11, ife-1, M02F4.3, gst-21, sorb-1, aakb-1, actl-1, R11D1.3, F20B6.6, nhr-155, hus-1, tag-314, inx-19,
F17C8.9, F36D3.4, F20D6.1, R08C7.8, twk-3, grk-2, thoc-1, F09E5.7, gpa-2, tir-1, R05G9.5, Y54E10BL.3, C02F4.4, Y47H9B.2, phip-1, srh-118, ccd-5, srw-1, rpa-2, C50E10.1, paxt-1, srx-86, K10H10.9, pfd-6, R05A10.4,
C52E2.5, cdr-4, ttr-23, cth-1, C25H3.8, F01D5.1, pqn-76, F59A6.11, pak-1, R09H10.1, acs-11, pat-3, nhr-39, M142.8, C31B8.12, dys-1, T20D4.3, K04D7.6, srz-76, zip-5, nhr-164, 21ur-11407, F09B12.7, Y13C8A.4, ent-4,
F35A5.5, C49H3.12, rpa-3, pfs-2, ptd-2, Y54F10BM.6, fbxa-67, snt-7, atg-16.1, srh-209, asp-3, hpo-29, F33H12.7, try-15, wrb-1, F47E1.17, srz-11, atp-2, ppfr-1, W07E11.1, R10E4.11, C12D8.9, nphp-1, F55F8.8, srz-47,
Y37E11AL.3, F35C11.7, dnj-4, glc-4, M163.10, ZK593.2, C27F2.7, odr-8, srv-17, vap-1, nhr-73, C01G6.9, srj-16, nhr-278, nasp-2, srj-38, B0403.6, ceh-24, F58G11.4, slc-28.1, srh-44, C18H7.6, dnc-3, C25A1.16, C05C10.5,
prp-4, gmeb-1, C44B7.5, T04A11.1, skr-21, ZC84.7, K02F6.1, sprr-1, jmjd-3.1, Y64G10A.7, duo-3, cutl-6, camt-1, Y36E3A.2, mex-5, F23B12.4, dhs-2, hpo-27, C29A12.6, ZK1240.1, ZK1236.5, C06A6.4, C49C3.7, nhr-106, del-6,
T19H5.6, srbc-75, T06H11.5, srh-111, irld-29, cnc-1, teg-4, ssu-2, C26F1.1, hgo-1, unc-63, Y102A5C.2, bbs-4, pgap-3, B0034.5, zipt-2.1, B0252.5, T10D4.1, swd-2.1, ZK688.10, F14D2.8, fbxc-18, F57A10.4, F08D12.2, ZC250.2,
R02F11.9, ctsa-3.2, F17C8.7, nstp-9, rtkn-1, K08D8.5, C40A11.7, dlgr-1, ptr-12, F35E8.6, pgph-1, C47E8.4, slc-36.3, glb-13, Y43F8B.10, cisd-3.1, T01G6.10, sri-6, K09H9.7, F52C6.2, W06G6.17, npr-4, sdz-24, D1037.1, M01G5.1,
nssp-83, R02D5.8, lev-9, jtr-1, ZC204.6, srh-195, ttr-7, Y9C2UA.2, srx-33, F52B10.3, pus-1, cutl-11, T10B10.8, Y82E9BR.5, srx-26, che-11, nyn-2, plx-2, C03G6.17, flcn-1, ZK470.2, ndc-80, C50F4.16, Y26D4A.21, bath-5,
F01G10.4, aqp-7, ZK228.4, hlh-10, C33D3.5, col-78, srbc-78, Y39F10C.3, ztf-18, T05A12.3, Y92H12BL.1, Y47G6A.25, Y43F8C.18, C04C3.14, F27E5.8, clx-1, E02H4.4, cal-2, dhs-14, Y61A9LA.10, str-188, rpl-7, ifd-2, C25F9.8, F41C6.6,
orai-1, M162.15, F56C3.3, C46A5.4, K09C8.2, F14F8.8, Y75B8A.33, F13C5.1, ZK1127.3, tbc-3, folt-2, cyp-32B1, C06C3.12, ttr-29, K08E7.4, nssp-4, C10G11.6, H31G24.3, tdc-1, R08E5.1, srr-10, daf-9, F35C8.5, F11A5.17, ina-1,
hrde-4, Y105C5B.9, C33F10.11, K07C5.3, R10D12.15, F47B8.1, Y106G6H.16, dhhc-10, B0207.10, Y37E11B.7, col-115, crld-1, ZK909.3, nid-1, pfn-3, C34E11.7, irg-5, par-3, srh-228, F35C8.9, aman-3, elpc-1, sluh-7, ocr-3, T02G5.4,
pafo-1, C07G1.6, hex-2, pgs-1, bath-41, F08A7.1, K11D2.1, ints-13, unc-43, srh-276, nhr-253, F26D2.13, ZK795.2, dnj-26, srh-216, trh-1, C25D7.9, Y38H6C.23, Y57G11A.4, C54E4.4, idpp-11, C09G1.4, ins-26, F43H9.3, nlp-25,
W02D7.8, Y47D7A.11, nhr-147, W01A8.2, dop-4, laat-1, F58G1.13, osm-12, gtf-2H5, lys-6, D2045.5, T23G4.127, F09E10.5, btb-5, dhs-21, nssp-22, C03G5.14, F38A5.8, ZK829.1, R11F4.3, W08F4.11, VF13D12L.3, npr-16, sri-46, T24C4.5,
cyp-34A6, srbc-19, JC8.4, W04G5.9, scl-13, C10G11.8, ZK813.6, H21P03.10, repo-1, T05E12.6, rskn-2, srw-138, R05D3.5, R08E3.3, F55F10.1, R05G6.1, hmgs-1, C34E10.10, F52D2.7, hsd-2, F14D2.14, F57F5.3, tsp-18, W01A8.8, math-27,
cpt-1, srh-63, F55C7.2, K12H6.9, lron-1, srh-245, cfi-1, atgp-1, msp-45, F43E12.1, rrf-2, C23H3.5, F44E2.9, pkal-1, cnc-2, his-71, pbs-7, Y43C5A.4, Y73C8B.2, srbc-3, B0334.20, egl-3, C17E4.1, gasr-8, K06B9.2,
Y73F8A.10, C24A3.9, F01G12.6, F52C6.4, fpn-1.3, Y45F10B.13, Y43H11AL.1, T28C12.2, dhs-27, F02H6.3, lsl-1, C29F9.6, ymel-1, F30A10.2, vsra-1, C07E3.4, F52B11.5, Y43F4B.10, F25A2.1, rpb-2, clec-189, dct-12, nlp-17, Y51H4A.935, R10E8.1,
shk-1, acl-4, F27D4.6, C29F9.2, arrd-27, maph-9, C54D10.3, H35N09.1, Y42H9AR.5, F36D1.9, nhr-234, F44G3.7, ife-2, lin-31, grl-26, rbm-17, srt-13, srdh-1, rnp-8, srw-44, ubr-4, srx-77, sru-6, F26D11.4, Y54G9A.7,
srh-10, ctsa-2, B0353.1, ZC395.11, fbxa-75, F27E5.5, C07E3.9, fars-3, frpr-11, F11C3.1, fbxa-39, R09A8.5, F46H6.5, C01B10.3, Y47D7A.3, adr-1, C30G7.3, srj-13, Y48A5A.3, irld-21, srz-53, F35G2.5, car-1, E02A10.5, hlh-26
